Disease: Micrographia
Species: Homo sapiens
Database: DisGeNET, all sources
UMLS: C0240341
Class: Finding

Score 0.1 to 0.3 (14):
ADH1C FTL GBA1 GLUD2 MAPT NR4A2 PDGFB PDGFRB ATXN2 ATXN8OS SLC20A2 SNCA TBP SNCAIP
